Disease: isolated microphthalmia 2
Species: Danio rerio
Database: Alliance of Genome Resources disease annotations
Description: An isolated microphthalmia characterized by autosomal recessive inheritance of bilateral profound microphthalmia without associated anomalies and with normal intelligence that has material basis in homozygous mutation in the CHX10 gene on chromosome 14q24.
Identifier: DOID:0060839
Synonyms: isolated clinical anophthalmia; MCOP2
Parent terms: is a autosomal recessive disease; is a isolated microphthalmia
Evidence codes: IEA electronic annotation

Associated genes (1):
- vsx2 (visual system homeobox 2): implicated via orthology, IEA based on VSX2 (Hsa)
